# Flagellar-1 iModulon

Organism: Vibrio natriegens ATCC 14048
Source: iModulonDB, dataset precise104
Method: independent component analysis of an RNA expression compendium
Expression variance explained: 1.80%

Member genes:
- flhB (PN96_RS02705): flagellar biosynthesis protein FlhB [Cell motility]
- flhA (PN96_RS02710): flagellar biosynthesis protein FlhA [Cell motility]
- PN96_RS02625: PAS domain-containing protein [Signal transduction mechanisms]
- PN96_RS02630: sigma-54 dependent transcriptional regulator [Signal transduction mechanisms]
- fliE (PN96_RS02635): flagellar hook-basal body complex protein FliE [Cell motility]
- fliF (PN96_RS02640): flagellar M-ring protein FliF [Cell motility]
- fliG (PN96_RS02645): flagellar motor switch protein FliG [Cell motility]
- fliH (PN96_RS02650): flagellar assembly protein FliH [Cell motility]
- fliI (PN96_RS02655): flagellar protein export ATPase FliI [Cell motility]
- fliJ (PN96_RS02660): flagella biosynthesis chaperone FliJ [Cell motility]
- PN96_RS02665: flagellar hook-length control protein FliK [Cell motility]
- fliL (PN96_RS02670): flagellar basal body-associated protein FliL [Cell motility]
- fliM (PN96_RS02675): flagellar motor switch protein FliM [Cell motility]
- fliN (PN96_RS02680): flagellar motor switch protein FliN [Cell motility]
- fliO (PN96_RS02685): flagellar biosynthetic protein FliO [Cell motility]
- fliP (PN96_RS02690): flagellar type III secretion system pore protein FliP [Cell motility]
- fliQ (PN96_RS02695): flagellar biosynthesis protein FliQ [Cell motility]
- fliR (PN96_RS02700): flagellar type III secretion system protein FliR [Cell motility]
- flhF (PN96_RS02715): flagellar biosynthesis protein FlhF [Cell motility]
- PN96_RS02720: MinD/ParA family protein [Cell cycle control, cell division, chromosome partitioning]
- PN96_RS02725: RNA polymerase sigma factor FliA [Transcription]
- cheY (PN96_RS02730): chemotaxis response regulator CheY [Transcription]
- PN96_RS02735: protein phosphatase CheZ [Cell motility]
- PN96_RS10995: carbon starvation protein A [Signal transduction mechanisms]
- PN96_RS18695: TAXI family TRAP transporter solute-binding subunit [Function unknown]

Function: flagellar assembly protein (Class2)
Category: Structural components
